Organism: Homo sapiens
Source: ChEA3 tissue library, heart
Content: genes co-expressed with the factor in samples of this tissue

Co-expressed genes (300):
ZKSCAN2, ZNF701, WRN, ASXL3, CEP152, ZNF28, EDRF1, SPIN4, STXBP4, ZNF43, RP11-15H20.8, H2BC12, SASS6, XKR5, BEND3, ZNF519, CCDC18, ACVR2A, SGO1, USP6NL, ZNF876P, ZNF543, ZNF140, CENPN, TULP4,
ZNF571, SIAH1, THAP9, ZBTB35, TAF1A, ZNF551, MTERF1, ANKEF1, ALG10, BACH2, PSPC1, ZNF525, DYRK2, DHX57, CDC14A, NVL, ZNF254, FBXW8, NCAPD3, PHLPP2, CCDC171, ZNF273, DNAH14, WDR89, BTBD3,
TUBA1B, ZNF107, C5orf34, ZNF778, ZNF256, ZNF124, ZNF714, ZNF614, USP3, ZNF627, MCM9, ZNF462, TIAM2, ZNF845, RNF2, MIER3, C21orf91, ZNF85, ENPP7P8, RP11-317B17.4, HSPA14, ERCC8, ZMYM4, ZNF549, GPATCH2L,
CREB1, ZKSCAN7, RP11-113C12.4, ZNF708, DONSON, KNOP1, ZNF678, RBM4B, OBI1, ZC3H12B, ZNF433, TET3, NOL10, ZNF761, DYNAP, EAF1, GABPB1, ZSCAN12, SUZ12P1, POLD3, NCAPG, YPEL4, ALOX12P2, RP11-255H23.2, TTF2,
ZNF141, KIF27, ZNF552, ZNF490, METTL6, ZNF608, FAM149B1, NRIP1, HNRNPU, RP13-726E6.2, PUS7L, TCTN2, MYB, NUP155, SETMAR, GLYATL1, RP11-1023L17.1, ARHGAP11B, E2F5, MED6, ZNF232, SMAD1, TET1, NBPF1, FIRRM,
STAM, SOX5, MYCL, DMXL2, TPM3P9, RP11-167N24.3, EPC1, HELLS, CCDC148, NSUN3, FAM227A, H2BC14, GSTCD, ZNF322, TLK2, CFL1P1, AC007875.2, CHMP1B2P, REST, RP11-646I6.3, H2BC9, ZNF154, OIP5, CFAP91, SYT16,
HAUS2, ARID2, TNFRSF13C, ZNF681, API5, ZNF816, BRIP1, ZNF92, IGFL4, STIM2, LRRC37BP1, RASGRP1, SLC25A15, IPO5P1, CCND2, LCORL, ZNF268, CLUHP3, MCPH1, CCDC150P1, DGCR8, CTD-2116N17.1, DNMBP, DET1, ZNF22,
TTC5, LIN54, CSNK1G1, PRR4, FAM86B1, LRRC37A9P, CSNK2A1, SLCO4C1, LRRC37B, SPATA17, HMGB1P21, DCTN5, GLYAT, CCNF, ZNF737, DCC, TIAM1, CCDC138, NCBP3, UNC119B, ERCC6L2, LSM11, HNRNPA1P14, MIS12, PARG,
ZNF578, ZCCHC7, HDX, SLC35F4, MPHOSPH9, DTNB, DCP1A, ZNF780A, TMEM254, ABRAXAS1, CDK2, PRIM2, LHX4, FAM86DP, RAD54L2, ERI2, RAD52, ZNF286B, KIF18A, MAL2, IFT70B, LINC00680, GNPNAT1, H1-3, STIL,
ZNF595, ZDHHC20, CHST6, ZNF702P, ZNF93, ZNF718, ZIK1, OPRM1, AP000350.6, RBL1, NPAP1, PRICKLE2, CCDC88A, RBM47, NKD1, ZNF730, NUP50, TRPV6, HMMR, CRISPLD1, FAT3, ESCO2, FAR2, ZNF286A, TMPO,
TMEM260, RP11-453N18.1, STRBP, ZNF518A, CHRNA5, EPB41L5, IQCK, CECR7, RPS3AP34, ANKRD18EP, HSD17B2, FAM234B, HAUS6, EXOSC10, BICD1, FAM216A, ZNF134, ZNF805, BMS1, RASGEF1B, RP11-226E21.4, STX6, RP11-98J23.2, ZBTB1, PARGP1,
IFT38, WWOX, CDC123, GTF2IP7, SLITRK5, E2F8, FAM111B, KHDRBS2, TRIM17, ZNF573, AC011043.1, ZNF623, APOBEC3F, ZNF850, DTL, TAOK1, H3C12, CCNC, ZNF790, FANCC, ZNF721, ZNF613, NFATC3, B3GALT5, FGF10

Transcription factor: ZNF625 (zinc finger protein 625)
